Organism: Mus musculus
Source: Gene Ontology annotations
Aspect: biological process
Evidence codes: IBA biological aspect of ancestor; IEA electronic annotation; IMP mutant phenotype; ISO sequence orthology

Genes annotated directly (6):
- Clxn (calaxin): acts upstream of or within, ISO | involved in, IMP PMID:31240264
- Anxa5 (annexin A5): involved in, ISO
- Cfap206 (cilia and flagella associated protein 206): involved in, IMP PMID:32376681; IBA
- Tex101 (testis expressed gene 101): involved in, IMP PMID:23633567; IBA
- Tppp2 (tubulin polymerization-promoting protein family member 2): involved in, IMP PMID:30680919; IEA; ISO
- Kif9 (kinesin family member 9): involved in, IMP PMID:32072696

Further genes annotated to more specific terms (21):
- Adam7 (a disintegrin and metallopeptidase domain 7)
- Ccr6 (C-C motif chemokine receptor 6)
- Cfap69 (cilia and flagella associated protein 69)
- Defb1 (defensin beta 1)
- Eppin (epididymal peptidase inhibitor)
- Iqcf1 (IQ motif containing F1)
- Irgc (immunity related GTPase cinema)
- Or4m1 (olfactory receptor family 4 subfamily M member 1)
- Prdm14 (PR domain containing 14)
- Rgn (regucalcin)
- Rnase10 (ribonuclease, RNase A family, 10 (non-active))
- Rnase9 (ribonuclease, RNase A family, 9 (non-active))
- Spinkl (serine protease inhibitor, Kazal type-like)
- Tac1 (tachykinin 1)
- Tac2 (tachykinin 2)
- Tac4 (tachykinin 4)
- Tacr1 (tachykinin receptor 1)
- Tacr2 (tachykinin receptor 2)
- Tacr3 (tachykinin receptor 3)
- Wfdc6a (WAP four-disulfide core domain 6A)
- Wfdc6b (WAP four-disulfide core domain 6B)

GO term: regulation of flagellated sperm motility
Any process that modulates the frequency, rate or extent of flagellated sperm motility.
Identifier: GO:1901317
Parent terms: is a regulation of cilium movement involved in cell motility; is a regulation of reproductive process
Regulates: regulates flagellated sperm motility
Child terms with annotated genes: negative regulation of flagellated sperm motility (4); positive regulation of flagellated sperm motility (17)
